Organism: Mus musculus (genes given as human orthologs)
Source: Harmonizome dataset Allen Brain Atlas Adult Mouse Brain Tissue Gene Expression Profiles
Set type: tissue
Association: gene-tissue associations by differential expression of gene across tissues
Measurement: gene expression by in situ hybridization

High expression (212):
CATSPERB GNB4 SLC17A4 HIPK4 PRSS12 TMEM247 C12orf71 GPR155 WARS2 SYNDIG1L CALN1 PTGS1 PCIF1 CYLD IGSF21 RXRG ZNF446 NTRK3 PRPF39 TFDP1 GSTK1 ZNF777 PRRC1 PIBF1 CABP2
VIPAS39 ATOH8 OCRL TFEC LANCL2 CRACR2A TAS2R31 KICS2 SDK1 SLC37A2 HS3ST2 INTS7 AMZ1 LRRIQ1 HSBP1 ADD1 RTN1 CSNK2A1 NMT2 PKN1 PDE7B NFYA B3GNT2 MMADHC CCDC54
RARB CCN2 COL23A1 TXNDC15 GAL3ST3 SLC39A11 SLC22A24 LRRC66 UBE2Q1 PRKCI LARS1 LYPLA2 PTPRG FAM76A BMP3 GINS3 ISLR2 MUC20 GNB5 ANKEF1 PADI3 HMBS KLHL41 MELK SLC22A1
LSM14B CLRN1 FUT2 ACP3 HMGCR ACTG1 RASD2 XKR7 A1CF ROM1 ANKRA2 CD19 FAT1 NR0B1 IVNS1ABP CCDC148 EFL1 BRPF3 RNF138 IDH3A ZNF697 RTN4 TRIM50 RMND5B GXYLT2
FSD2 ZBTB10 JDP2 SAMD4B SERPINA9 AP3S1 CAMK1 GMEB1 ASIC4 TTPA HSH2D CASP3 KREMEN1 CIT CCDC80 SELENOW CS MICAL1 DRD1 KCNMB4 CAP1 FBXO45 MAPK7 MRPS33 CAV2
INSIG2 LOC728637 IRF2BP1 BBIP1 SORBS2 ST3GAL1 GCNT2 STK26 FARP1 NPM2 SLC9A4 RGS9 LRRK2 CACNB1 TCTN3 LRFN2 LUZP2 RNF167 GNAO1 NPPC ADORA2B LDAF1 CENPT PSMB5 C19orf67
EPHA5 CDPF1 PHYHIPL NUDT14 OPN1SW SLC25A14 APOB RPS6KA5 TPD52 DNAJC10 STRN PHACTR1 SHB ACTL6B MEI1 CMTM2 AKIRIN1 TRPM8 MAN2B1 PDGFC WNT11 SLC30A4 TAS2R42 SUGCT PPP2R2A
GPATCH1 SPEG KIAA1217 BCDIN3D TBX20 DISC1 SREBF2 FBF1 FOXN4 CCKBR GPRIN3 DLGAP3 STRA8 CCN3 B3GALT2 DDX54 CBY3 GABRB3 DUS4L NANOS2 CPPED1 PPP1CA SMPD3 ZC3H18 LRRN4CL
WDR13 GALK2 FHL2 KLC3 SLC2A2 IRX6 TENM4 CHMP1B HSPA1L RAB43 ARPC3 CCNE1

Low expression (305):
AP5B1, FGF17, CEP162, SNX22, TTC38, ANXA1, RNF212, LRRD1, HEMGN, CLDN4, ICMT, NLRP3, CAPRIN2, MEX3C, HHAT, TMEM225, NLRP12, TAS2R13, ITGA8, ARHGAP12, FERMT3, TSPAN8, CETN1, GJB6, PAQR6,
HAL, OR51E1, TTC4, SGCG, LPAR5, MRPS11, OR1M1, SKIDA1, SPTSSB, ZIC5, TESPA1, TLR7, GRAP, SLC16A3, POU2AF3, SPSB2, SLC13A3, GALM, DOCK7, PRSS58, SMC6, TEAD1, HCN4, KNDC1, TAF9B,
ZCRB1, ARHGAP6, TNFSF13B, OXLD1, GLB1L3, ZNF658, OR4C3, IFT70B, TCP11L2, PLD1, TOM1L1, NKAIN4, SREBF1, DNAH7, NDUFC1, SDSL, ITIH3, PTGER3, RERE, IQCF5, DENND4B, AGBL1, CCDC92, AIF1, WNT6,
OR51S1, CCT8L2, LAPTM4A, HVCN1, C5AR2, TIE1, ACSM4, CDH3, SLC38A2, GRK4, PAPPA2, UPK3B, MRO, PROM2, CABYR, MCM8, ATP7B, PARVA, SLC39A13, CRPPA, DDX47, SHC1, KAT5, WNT2B, JUND,
PGGHG, PRKRA, GALE, FAM170B, NTN4, KRT81, HAUS4, SERPIND1, ODF4, OR7C2, ERMARD, NKAIN3, SUN3, SGO2, ZNF24, VAMP1, ZBTB49, MAVS, TPCN2, ADGRV1, PHLDB2, LCN9, KCTD8, PLA2G2D, NFYC,
KCNJ8, SLC35E4, NRBP1, PCDHB2, CKMT2, ERAS, CES4A, TSTD1, PTH, NDUFA1, CHTF18, MRPS15, MAP3K1, MROH7, GPR183, CCL25, LOC100129924, LGALS3BP, ZNF559-ZNF177, EDN1, SLC25A10, SYTL3, SCGN, RTEL1, PACSIN2,
SERP1, GGACT, CIB1, TMEM145, PIK3CA, CD84, BLOC1S4, KRT32, KCTD5, TSC22D3, SCN7A, ENDOG, RAB20, SLC25A31, C8orf58, C5orf63, MOGAT1, ADAM11, RIT2, MIER1, NID1, IQSEC1, KNTC1, SLC66A2, TXLNG,
PLCXD2, EFEMP1, UBASH3A, P2RY1, SERPINF1, STAT3, RELA, CRYGD, FNBP1, RASSF4, DLX5, NOTCH2, PRSS45P, ANXA5, AXDND1, YARS1, AUH, TRAF5, CCND3, SLC25A45, FXYD4, C1orf50, KCNG2, KBTBD2, RBL2,
GLDN, CLPSL2, RBM4B, SLC1A7, CDKN3, EPCIP, TEX11, SAMD3, CAPN2, SALL4, SLC51A, KCNG4, DBX1, TMCO1, RHOC, WBP2NL, OASL, CYP4F12, MMP3, CSHL1, MAEL, AVP, DVL3, CRLF2, ABCA12,
STARD9, DNM2, VAV1, PDIK1L, BAIAP2L2, SPR, SMARCD2, HPGD, TSPAN12, TENT5D, AKAP12, ANKRD55, RUBCNL, SPAST, PSME2, CYP2C8, NME8, KLK6, AICDA, DDO, GRM6, TLL1, CUBN, FAM217A, SPECC1,
CSRP2, F2RL3, EPHB3, MAP3K21, NIPAL1, RANBP1, SORBS3, NT5C3A, FCHSD2, TP53BP2, QRSL1, MAPK15, PHF2, B3GAT3, PNMA3, PSMF1, LZTFL1, LNPEP, ANTXRL, IVD, TPRA1, TBC1D32, USP40, SLC39A14, PIGG,
CEBPG, CXCL6, CD151, AGTRAP, WDR31, SPARCL1, ZFP91, MTHFD1, ZDHHC3, CMTM8, UCK1, VWA5B2, ETNPPL, PODXL2, PMP22, ITGB5, VARS1, CRYGN, CDC26, ZNF567, FBXL8, NDUFA3, LTC4S, HCCS, COL4A5,
GLUL, TUBB1, OR9A2, LRIG1, SLC11A2

Gene set: Endopiriform nucleus
